# synaptic vesicle clustering

Organism: Sus scrofa
Source: Gene Ontology annotations
Aspect: biological process
Evidence codes: IBA biological aspect of ancestor; IEA electronic annotation

The process that results in grouping synaptic vesicles in presynaptic structures.

Genes annotated directly (2):
- SYN2 (synapsin II): involved in, IBA; IEA
- SYNDIG1 (synapse differentiation inducing 1): involved in, IBA

Genes annotated directly: involved in, IEA (7):
BSN, CDH2, CTNNB1, NLGN1, RAB3A, SCRIB, SYN3

Identifier: GO:0097091
Parent terms: is a synaptic vesicle localization; part of synaptic vesicle cycle
